# nodulus

Organism: Drosophila melanogaster
Source: FlyBase phenotype annotations (phenotypic class, or the anatomical structure affected)

Paired synaptic neuropil domain of the adult brain located just caudal to the ellipsoid body and ventral to the fan-shaped body, on either side of the midline (Hanesch et al., 1989). There are three of these structures, stacked on top of each other from dorsal to ventral, and at least two can be further divided into compartments (Wolff et al., 2015; Wolff and Rubin, 2018). There is asymmetry between the noduli, with one set always lying slightly more anterior than the other (Ito et al., 2014).

Genes whose perturbation gives this phenotype (10):
- cex (central complex): cex<KS181> PMID:8478679
- cxb (calyx bulging): cxb<1> PMID:8790424
- inc (insomniac): inc<f00285> PMID:38498719
- LIMK1 (LIM domain kinase 1): LIMK1<P29>; LIMK1<agn-X1>; LIMK1<agn-X1> PMID:8478679
- mbd (mushroom body deranged): mbd<1> PMID:8790424
- mbmC (mushroom body miniature C): mbmC<1> PMID:8790424
- mbr (mushroom bodies reduced): mbr<1> PMID:8790424
- Mcm3 (Minichromosome maintenance 3): Mcm3<smu> PMID:8790424
- Pen (Pendulin): Pen<mbmB> PMID:8790424
- vap (vacuolar peduncle): vap<KS67> PMID:8790424

Identifier: FBbt:00003680
Synonyms: NO; no; Nod; ventral tubercle
Parent terms: is a synaptic neuropil domain; part of adult central complex
